Gene list: trimethylation
Species: Homo sapiens
Database: Harmonizome dataset GeneRIF Biological Term Annotations
Set type: biological term
Association: gene-biological term associations from literature-supported statements describing functions of genes
Measurement: association by literature curation

Genes (59):
H2AZ1, FOXA2, EZH2, SUZ12, PPP1R8, EHMT2, CD70, BIRC5, NTMT2, CDK7, KMT2E, SATB1, PRDM9, NR1H4, ASH2L, CXCR4, JAK2, NTMT1, KMT2B, KDM5B, ETFBKMT, E2F1, DKK1, IKZF3, KMT2C,
CDH1, SP1, DPH5, HSPA5, DOT1L, PML, HCFC1, MIR200B, ATRX, KMT2A, PRDM5, H3-4, FOXP3, WDR5, EFEMP1, H4C16, SUV39H1, KMT2D, PRDX4, SETD1A, KDM4C, METTL21A, NCOA6, ITGAL, RARA,
CBX3, ALOX5, KMT5B, RFX1, BTRC, MEN1, PRMT6, KMT5C, DELEC1
